# MZ in midcingulate cortex

Organism: Homo sapiens
Source: Harmonizome dataset Allen Brain Atlas Prenatal Human Brain Tissue Gene Expression Profiles
Set type: tissue
Association: gene-tissue associations by differential expression of gene across tissues
Measurement: gene expression by microarray

High expression (515):
CHKA, PKN1, TTTY22, SEMA6B, NPAS1, BIRC6, ZFTA, SHC3, OR8K5, B4GALNT4, MKNK2, TYSND1, OBSCN-AS1, CSAG1, TRGV5, ZNF91, LRRC24, RAB43, SLC35E2B, MSRA, LRRC19, SHANK3, TRAF7, TENT4A, TPRN,
GARIN2, SSBP4, NSMF, TRIM28, ZNF43, LINC00294, RRN3P2, NPIPB4, CIDEB, ZNF675, DVL1, RFLNB, FBXO41, LEF1-AS1, ZNF85, FLT1, LOC730110, KLF13, SBF1, RABL6, ZNF492, TMEM120B, WDR44, LNPEP, AIM2,
NPIPA3, TTC3, WTIP, STK40, NPIPA5, ZNF141, ZNF117, IL24, SUCNR1, LRP3, MICALL1, ZNF730, ZNF737, WFIKKN1, MAP3K10, HTR3B, STRN, GP1BB, ZNF726, PPP6R2, PCDHA9, CTNNBIP1, ZNF962P, ZNF493, ZNF826P,
DENND4B, TPGS1, SACK1H, SHANK1, DIO2, TBC1D16, C1QTNF4, ZNF124, WDR87, OR9Q1, SLCO6A1, EBF4, ZNF479, RB1CC1, PACS2, ZNF66, SH3YL1, ZNF728, FGG, SAMD1, KRTAP17-1, ZNF714, ZNF680, SLC67A1-AS, URB1,
IQCF2, ZNF429, VASH1, NOXA1, SNAI3-AS1, ZNF444, ZNF92, MUC16, GGN, ZNF678, MCM3AP, ACTL7B, ZNF880, MEX3D, ZNF56P, CIC, CAMSAP1, ERMN, SKI, SPEG, APOBEC3A, ZNF595, ZNF681, CAPN10, ZNF600,
PCNT, OR1L6, RELN, RAC3, GIT1, DPY19L1P1, PIWIL2, POLRMT, LOC100131479, HDAC5, ZNF853, PBOV1, MAZ, MAMDC4, DGKZ, UBP1, MPRIP, ZNF676, POM121L1P, MCF2L, CRAMP1, BTBD2, LRRC15, ZNF208, NHSL3,
FAM215A, ZNF358, CAPN8, PCDHB4, IFNL1, TMEM86B, SVEP1, MBOAT2, GHRH, C8orf74, ZNF738, GHDC, NOA1, NPIPB5, SCP2D1, RPL23AP64, NPIPB8, SKIC3, FBRSL1, SHANK2, FGF13, OLAH, ZNF223, CARMN, RNPC3,
LSS, LOC645937, VTI1A, ZNF655, ADAMTS13, ZNF761, CCL16, MC5R, BEAN1, CDK17, GAB2, PEX6, LINC00205, GPLD1, LINC00342, ZNF665, OR5H6, HAMP, GNA11, CCDC85C, IL1B, SCGB1D1, RASD2, ZNF733P, IVNS1ABP,
OR9Q2, SH2B2, RAX, MAFG, PSD, GJC2, OR2T34, FABP4, MCUR1, TAF10, THSD7B, LOC100129917, SF3B4, ADGRF3, SLC25A47, RGS5, GPR31, NBPF3, ARSF, NLN, ASPN, ZNF430, IGF1, ERBB4, NTF3,
CAPN15, TMEM8B, PRX, DNAJC24, ZNF626, MAFK, BCR, ZNF736, PIDD1, C1QTNF12, HIVEP1, TBCK, SHARPIN, CXCL14, NBPF11, ELL, TRIM40, GPATCH4, PLGLB1, CHMP3, INPP5E, BAHCC1, EEF2, EPG5, ANKRD13B,
CSAG4, STRC, MTR, CAVIN4, OPHN1, AP4E1, PLPP4, TRAPPC2, KREMEN1, CDC42BPA, ZNF708, ETV4, C9orf85, LOC100129484, AKT2, PADI4, WFDC13, LDLRAD4, PCDHB19P, TTTY21, PLEKHM2, PFAS, ADARB2, LARP4, MLLT6,
CYTOR, RTP5, CSNK1A1, DUSP8, EMID1, NCLN, PKD1, CILK1, HR, CYB5R5, KRT34, REPIN1, KRT31, ASPNAT, AGAP2-AS1, TBC1D13, TMEM71, EEF1A2, RNGTT, CLEC12A, PLN, MAFB, SLC14A1, ATXN3L, NUP93,
ARL4C, KANK2, HIP1R, CA5A, GAB4, OBSCN, ZNF813, HSPC081, LOC346329, PRY2, GLB1L3, ZCCHC14, TAF1D, HHATL, XAB2, NINL, GOLGA6L9, RASL10A, PPP1R12C, SGSM2, MYOG, SERPINA4, CIROZ, GID4, KCNK16,
FRG2, DDR2, RGS11, IMPDH1, BAG6, NR3C2, BRAF, LUZP4, RBM3, AP1S2, ALDH18A1, CBARP, LMOD1, ZBTB47, GATD1, GOLGA2P10, PIN4P1, KRTAP5-7, DEFB1, AGAP1, NDUFAF2, TIPARP, LINC02897, HIPK4, ZNF468,
NUDT16, IARS2, SPMAP1, TSSK3, GAREM2, SYNJ2BP, CCDC186, ROBO1, DUSP7, SLC4A7, LUC7L3, ATP8B1, LMNTD2, SIRPD, GOLGA6L2, JPH4, TMEM255B, GXYLT1, IRAK2, FAM20A, PDPK1, RNF182, RBBP4P1, SCRIB, LOC644762,
NBPF15, ZNF100, DDX4, RSAD1, GATAD2A, OR5D14, JPH3, CCT6A2P, HTR3C, KDR, GFI1B, CNR1, CEACAM7, USP31, MBD3, CCNH, CENPBD2P, AHCY, SS18, C10orf71, HSPA6, RERGL, SMAD7, WIZ, UQCRHP2,
TOGARAM1, ZNF99, CASC3, POM121L12, ESYT2, FOXF2, PLPPR3, ANKRD13D, ZBTB8A, NFAT5, HTRA3, TPR, PCDHB1, MTIF3, ADGRF2P, KRTAP10-10, RNF170, ORM1, ABCA12, MCTP1, SNX29, DCAF12L2, SP9, PPP1R3F, LGR5,
C1orf54, ROCK1, RBAK, CDV3, RNF111, TP73, LGALS13, BCL2L15, SRCIN1, RB1, PDE4D, BTNL8, RICTOR, XAGE3, ANK1, MLXIP, LST1, NBPF1, ANKH, GFM1, ZNF254, SH3PXD2A, LCE2A, PPP1R16A, POLR3D,
ISG20, IQCF6, SH3PXD2B, CXCL3, BRD10, KIR3DL1, CDH24, OR51E1, NPIPB15, ZNF236, FLJ45248, REXO1, PTEN, ADAM8, TIPE3, SOX17, SLC44A5, HOOK3, LINC00687, ZFAS1, PGPEP1, PALM, LOC440311, MCTP2, FGD5,
ARHGEF35, TBX1, MATN1, MIB2, PDE6H, UBE3A, HK3, MAX, RPL17, GOLGA8J, KCNJ2, CRTC3, STXBP2, LOC90246, ARMS2, XIST, FLJ40712, LINC00954, ZNF776, IGF2BP3, WDR36, CCP110, NUP210L, FAM53B, CSDE1,
CCSER1, IQCN, TIA1, ZNF519, RABGAP1, DCAKD, ZBTB7A, MAP3K9, FAAP100, ZBTB1, LAMB1, ATAD3C, EMCN, GABPB1-IT1, HIGD1B

Low expression (383):
CIART, GEMIN8P4, MAGED1, CEP72, DPAGT1, BBS4, MREG, CNTNAP3, LPCAT4, UQCC3, SDF2, APMAP, BABAM2, GP9, NIPAL3, MISO1, THBS4, ZNF648, PDIA3, MANBAL, PLCH1, RTL8A, LRPAP1, TMED9, CLCNKB,
KRT35, PIGT, PDHB, PIGP, ZNF784, MAT1A, LDHC, DNAAF19, CDS2, DHRS7B, TUBB4B, NDUFC2, GRAMD2A, PDIA3P1, STARD7-AS1, SFRP5, SURF6, COMP, ACAA1, FAHD1, TCEA2, SCO1, ABCF3, MYDGF, HS3ST3B1,
SLC43A2, FHL1, GLT8D1, ECHS1, SLC35B4, ZNF740, PPP1R13B, CCDC110, RBM23, LOC401913, PEX11G, POR, TMEM116, ACP2, RUFY1, WDR83, KAT7, BICC1, MRPS9, GLB1L, PALM2AKAP2, ZFYVE21, ARL17B, WIPI2, RAB8A,
IQCC, LOC400099, NR0B2, GSX2, TM2D2, FAM86B1, NDUFAF1, MTMR14, WDR73, CTSB, CLDND2, GGCX, ANAPC7, CRELD2, PGK1, PACRGL, CIMIP2A, DDI2, MAEA, PRDX6, MRPL28, COQ6, ZNF132, TXNDC12, ALG1L1P,
OXCT2, NUDT18, SPTLC2, PGAM4, ZC2HC1C, USP18, CLPTM1L, EMC1, DCBLD1, SLC16A6P1, LOC729732, TLE4, SYAP1, FAM185A, NKX6-3, B3GNT1, MMP9, SMG9, CNTNAP3P2, TTC7A, RAB11B, SRSF5, NLGN3, HCG9, TM2D1,
PIGB, KTN1-AS1, PPP2R5D, LOC100128398, SIX3, GLOD4, EDARADD, MAP3K12, GAA, NIT1, SDF4, TUBG2, TASP1, COPRS, TSFM, LIG1, DNPEP, BRMS1L, HEMK2, RPUSD3, TMEM185B, DGCR2, D2HGDH, FBXO7, ECH1,
TPCN2, TIMM44, HDAC6, MAGED2, TM9SF4, NFE2L1, AMZ1, B3GALT5-AS1, CCDC166, RRP36, SH2D3A, LOC100289361, THUMPD3, TPI1, SLC16A11, LNP1, SLC61A1, MRNIP, PAAF1, CCDC71, ZNF619, TUBA4B, LENG1, THAP7, DDX19A,
IFT38, TH, ABHD11, PNPO, SEC23IP, SPRING1, TXLNB, MAN2B2, VPS33A, CTSF, SEC23B, MAP2K1, TMEM161A, INCENP, LIAT1, TEF, FOXRED1, GLG1, WBP11, COMT, STAB2, TMED1, SCAMP2, ABHD10, SIRT3,
CD81, TRAF1, CD99L2, PEX3, YIPF1, OXLD1, DDIT3, PSENEN, VTCN1, BSG, MAG, SYTL1, GABARAPL2, PADI2, EML2, EMC4, NPRL2, POP4, LYPD5, ATG101, PEF1, RFC2, HDDC3, COL24A1, ISCA2,
SRP14, TMEM208, HTR1D, TP53BP1, TMC1, PSTPIP1, DDX24, RTCB, PRDM7, PTPRA, PIGK, PGAM1P5, SH2D3C, CASD1, AKR7A2P1, RTP1, PTGR1, MIP, EPN1, GET1, PPP2R1B, APLP2, SLC16A6, LRRC34, KCTD14,
PSMD4, MOCS3, VRK3, ALG1, MAP1LC3BP1, TMEM115, TIMP2, HARBI1, LOC100286946, HDLBP, LINC00339, DNTTIP1, SRPRA, TACO1, LRRC37A6P, DCUN1D3, DLK1, NPFFR2, RCC1L, KCNK13, C16orf95, SMPD1, NCMAP, ZNF69, TBL1Y,
COA3, MALSU1, FOXRED2, VPS35, CFAP20, FAM86B3P, C6orf141, AP5S1, LOC100132062, STXBP3, C14orf119, ADCY8, CCDC87, NUDT16L2P, AKAP5, SIRT2, CHODL, LITATS1, VWC2L, KIAA2013, HEXA, USP27X, DDX28, CTSL3P, LMAN2,
CTC1, TANGO6, FLJ32154, PLOD3, TRIM68, ADAMTS19, DHRS11, SLC60A1, PUF60, TMEM43, NDUFA10, EXTL3, ENO1, BCKDK, NQO2, SMURF1, ERF, ARMC7, WDR6, NUDT7, NRG1, HSPA1A, CPA4, DDX43, FASTKD4,
AAMP, DRC10, P3H4, ZNF394, HMCES, ATG7, NPPC, ACAD9, DEDD2, SLC27A4, CRELD1, DNAJC11, GCKR, CAPN6, MLYCD, MANF, AARS1, EIF1AD, PER3, SLC25A17, AGGF1, TMED10P1, LINC00689, VMAC, PEX14,
XKR9, IGSF22, TSPAN16, TMEM147, CEP85, DORIP1, ZBTB3, TMEM234, RPP25L, MANSC1, DCAF4L2, VSIG2, TUBB7P, ZNF174, SLC7A4, UNC119, CTSLP6, SLC44A2, UBTD1, PSAP, GSTA1, GBA1LP, HSF2BP, RADIL, SPCS2,
HOXB9, DDIT4, NUAK2, ATF7IP2, STX17, RRH, NUBPL, CFAP47
